Organism: Mus musculus
Source: miEAA, miRWalk GO mature

microRNAs (3):
mmu-miR-223-3p mmu-miR-181a-5p mmu-miR-136-5p

microRNA set: GO0005682 u5 snrnp
